GO term: photoreceptor inner segment membrane
Species: Canis lupus familiaris
Database: Gene Ontology annotations
Description: The membrane surrounding the inner segment of a vertebrate photoreceptor. The photoreceptor inner segment contains mitochondria, ribosomes and membranes where opsin molecules are assembled and passed to be part of the outer segment discs.
Identifier: GO:0060342
Parent terms: is a plasma membrane region; part of photoreceptor inner segment
Aspect: cellular component
Evidence codes: IEA electronic annotation; ISS sequence or structural similarity

Genes annotated directly (1):
- RHO (rhodopsin): located in, IEA; ISS
